Bronchomalacia
Homo sapiens, Human Phenotype Ontology gene annotations

Weakness or softness of the cartilage in the walls of the bronchial tubes.

Identifier: HP:0002780
Parent terms: is a Abnormal bronchus morphology
Child terms with annotated genes: Tracheobronchomalacia (9)

Genes with this phenotype in their diseases (18):
- ZNF699 (zinc finger protein 699): DEGCAGS syndrome (OMIM:619488, 1/13)
- MYH11 (myosin heavy chain 11): megacystis-microcolon-intestinal hypoperistalsis syndrome 2 (OMIM:619351, 1/1)
- ERF (ETS2 repressor factor): Chitayat syndrome (OMIM:617180, 2/6)
- ORC6 (origin recognition complex subunit 6): Meier-Gorlin syndrome 3 (OMIM:613803)
- CIROZ (ciliated left-right organizer protein containing ZP-N domains): visceral heterotaxy 14 (OMIM:621080, 1/1)
- FGFR2 (fibroblast growth factor receptor 2): Pfeiffer syndrome (OMIM:101600)
- LTBP4 (latent transforming growth factor beta binding protein 4): cutis laxa with severe pulmonary, gastrointestinal and urinary anomalies (OMIM:613177, 1/4)
- KAT6A (lysine acetyltransferase 6A): autosomal dominant intellectual disability-craniofacial anomalies-cardiac defects syndrome (OMIM:616268, 1/4)
- HRAS (HRas proto-oncogene, GTPase): Costello syndrome (OMIM:218040)
- POR (cytochrome p450 oxidoreductase): Antley-Bixler syndrome with genital anomalies and disordered steroidogenesis (OMIM:201750)
- KRT5 (keratin 5): Autosomal dominant generalized epidermolysis bullosa simplex, severe form (ORPHA:79396, occasional)
- SOX9 (SRY-box transcription factor 9): Isolated Pierre Robin sequence (ORPHA:718, occasional)
- IL6ST (interleukin 6 cytokine family signal transducer): hyper-IgE recurrent infection syndrome 4A, autosomal dominant (OMIM:619752, 1/12)
- FGFR1 (fibroblast growth factor receptor 1): Pfeiffer syndrome (OMIM:101600)
- KRT14 (keratin 14): Autosomal dominant generalized epidermolysis bullosa simplex, severe form (ORPHA:79396, occasional)
- FLNB (filamin B): Larsen syndrome (OMIM:150250)
- MYRF (myelin regulatory factor): cardiac-urogenital syndrome (OMIM:618280, 1/2)
- ORC4 (origin recognition complex subunit 4): Meier-Gorlin syndrome 2 (OMIM:613800)

Further genes annotated to more specific terms (8):
EHMT1, FLNA, GMNN, IDS, POLR1A, RAC1, SCUBE3, SLC26A2
